Organism: Homo sapiens
Source: GenCC gene-disease validity submissions

Genes (1):
- PLP1 (proteolipid protein 1): supportive (x-linked, Orphanet) PMID:20301361

Disease: Pelizaeus-Merzbacher disease, connatal form
Identifier: MONDO:0017221
